Organism: Schizosaccharomyces pombe
Source: Gene Ontology annotations
Aspect: molecular function
Evidence codes: EXP inferred from experiment

Genes annotated directly (1):
- pus9: enables, EXP PMID:40829803

GO term: tRNA pseudouridine(32) synthase activity
Catalysis of the reaction: uridine(32) in tRNA = pseudouridine(32) in tRNA.
Identifier: GO:0160151
Parent terms: is a tRNA pseudouridine synthase activity
